# peroxidase activity

Organism: Schizosaccharomyces pombe
Source: Gene Ontology annotations
Aspect: molecular function
Evidence codes: IDA direct assay; IEA electronic annotation

Catalysis of the reaction: a reduced substrate + ROOH = an oxidized substrate + ROH + H2O.

Genes annotated directly (2):
- gpx1 (H2O2 scavenger glutathione peroxidase Gpx1): enables, IEA
- tpx1 (thioredoxin peroxidase Tpx1): enables, IDA PMID:17409354

Shown not to apply (1):
- pmp20 (thioredoxin-related chaperone Pmp20)

Further genes annotated to more specific terms (5):
gst3, ctt1, bcp1, pmp20, but1

Identifier: GO:0004601
Synonyms: peroxidase reaction
Parent terms: is a antioxidant activity; is a oxidoreductase activity, acting on peroxide as acceptor
Child terms with annotated genes: catalase activity (1); glutathione peroxidase activity (1); peroxiredoxin activity (5)
